Organism: Homo sapiens
Source: Gene Ontology annotations
Aspect: biological process
Evidence codes: IBA biological aspect of ancestor; IDA direct assay; IEA electronic annotation

Genes annotated directly (2):
- HDC (histidine decarboxylase): involved in, IDA PMID:22767596; IBA; IEA
- PRG3 (proteoglycan 3, pro eosinophil major basic protein 2): involved in, IDA PMID:10318872

GO term: histamine biosynthetic process
The chemical reactions and pathways resulting in the formation of histamine, a physiologically active amine, found in plant and animal tissue and released from mast cells as part of an allergic reaction in humans.
Identifier: GO:0001694
Synonyms: histamine anabolism; histamine biosynthesis; histamine formation; histamine synthesis
Parent terms: is a histamine metabolic process; is a biogenic amine biosynthetic process
